# cilium assembly

Organism: Xenopus laevis
Source: Gene Ontology annotations
Aspect: biological process
Evidence codes: IDA direct assay; IEA electronic annotation; IMP mutant phenotype; ISS sequence or structural similarity

The assembly of a cilium, a specialized eukaryotic organelle that consists of a filiform extrusion of the cell surface. Each cilium is bounded by an extrusion of the cytoplasmic membrane, and contains a regular longitudinal array of microtubules, anchored basally in a centriole.

Genes annotated directly (11):
- ccno.L (cyclin O L homeolog): acts upstream of or within, IMP PMID:24747639; IEA
- ccno.S (cyclin O S homeolog): acts upstream of or within, IMP PMID:24747639; IEA
- cfap53.L (cilia and flagella associated protein 53 L homeolog): acts upstream of or within, IMP PMID:26538025
- dvl2.L (dishevelled segment polarity protein 2 L homeolog): acts upstream of or within, IMP PMID:18552847; IEA
- dvl3.L (dishevelled segment polarity protein 3 L homeolog): acts upstream of or within, IMP PMID:18552847; IEA
- hyls1.S (centriolar and ciliogenesis associated S homeolog): acts upstream of or within, IMP PMID:19656802
- intu.S (inturned planar cell polarity protein S homeolog): acts upstream of or within, IMP PMID:16493421; IMP PMID:18552847; IEA
- mcidas.S (multiciliate differentiation and DNA synthesis associated cell cycle protein S homeolog): acts upstream of or within, IMP PMID:22231168
- rfx2.S (regulatory factor X2 S homeolog): acts upstream of or within, IMP PMID:22227339; IDA PMID:24424412
- septin7.L (septin 7 L homeolog): acts upstream of or within, IMP PMID:20671153
- wdpcp.L (WD repeat containing planar cell polarity effector L homeolog): acts upstream of or within, IMP PMID:20671153

Genes annotated directly: acts upstream of or within, IEA (38):
cep70.L, cep89.L, cibar2.L, dvl1.L, dvl1.S, dvl3.S, dzip1.L, dzip1l.L, dzip1l.S, fbf1.L, gsn.L, ift122.L, ift74.L, ift74.S, ift81.L, ift81.S, iqcb1.L, kif3b.L, kif3b.S, kif3c.L, kif3c.S, mkks.L, poc1a.L, poc1b.L, rabl2b.L,
rabl2b.S, rsph6a.L, rsph9.L, tekt1.L, tekt1.S, tekt2.L, tekt2.S, tekt3.L, tekt3.S, tmem67.S, trappc14.L, wdr11.L, wdr35.S

Genes annotated directly: acts upstream of or within, ISS (17):
- septin2.L (septin 2 L homeolog)
- ift43.L (intraflagellar transport 43 L homeolog)
- cep20.L (centrosomal protein 20 L homeolog)
- cfap20.S (cilia and flagella associated protein 20 S homeolog)
- yif1b.L (Yip1 interacting factor homolog B, membrane trafficking protein L homeolog)
- tmem237.L (transmembrane protein 237 L homeolog)
- septin2.S (septin 2 S homeolog)
- macir.L (macrophage immunometabolism regulator L homeolog)
- notch1.S (notch 1 receptor S homeolog)
- foxj1.2.L (forkhead box J1, gene 2 L homeolog)
- arl3.S (ARF like GTPase 3 S homeolog)
- txndc15.L (thioredoxin domain containing 15 L homeolog)
- foxj1.L (forkhead box J1 L homeolog)
- nphp3.L (nephronophthisis 3 (adolescent) L homeolog)
- foxj1.S (forkhead box J1 S homeolog)
- b9d1.L (B9 protein domain 1 L homeolog)
- b9d2.L (B9 protein domain containing 2 L homeolog)

Genes annotated directly: acts upstream of or within, ISS; IEA (4):
- cep41.S (centrosomal protein 41kDa S homeolog)
- cep41.L (centrosomal protein 41kDa L homeolog)
- tbc1d31.L (TBC1 domain family member 31 L homeolog)
- gsn.S (gelsolin S homeolog)

Genes annotated directly: acts upstream of or within, IEA; ISS (4):
- armc9.L (armadillo repeat containing 9 L homeolog)
- cibar1.L (CBY1 interacting BAR domain containing 1 L homeolog)
- cibar1.S (CBY1 interacting BAR domain containing 1 S homeolog)
- pcm1.L (pericentriolar material 1 L homeolog)

Further genes annotated to more specific terms (37):
- bbof1.L (basal body orientation factor 1 L homeolog)
- bbs1.L (Bardet-Biedl syndrome 1 L homeolog)
- bbs2.S (Bardet-Biedl syndrome 2 S homeolog)
- bbs7.L (Bardet-Biedl syndrome 7 L homeolog)
- ccdc39.L (coiled-coil domain 39 molecular ruler complex subunit L homeolog)
- cep126.L (centrosomal protein 126 L homeolog)
- cep131.L (centrosomal protein 131kDa L homeolog)
- cfap44.L (cilia and flagella associated protein 44 L homeolog)
- cfap46.L (cilia and flagella associated protein 46 L homeolog)
- clxn.S (calaxin S homeolog)
- daw1.S (dynein assembly factor with WDR repeat domains 1 S homeolog)
- dclk1.S (doublecortin like kinase 1 S homeolog)
- dcx.L (doublecortin L homeolog)
- dcx.S (doublecortin S homeolog)
- dnaaf10.L (dynein axonemal assembly factor 10 L homeolog)
- dnaaf11.L (dynein axonemal assembly factor 11 L homeolog)
- dnaaf19.L (dynein axonemal assembly factor 19 L homeolog)
- dnaaf2.L (dynein, axonemal, assembly factor 2 L homeolog)
- dnaaf3.L (dynein, axonemal, assembly factor 3 L homeolog)
- dnaaf6.L (dynein axonemal assembly factor 6 L homeolog)
- dnaaf8.L (dynein axonemal assembly factor 8 L homeolog)
- dnah12.L (dynein, axonemal, heavy chain 12 L homeolog)
- dnah3.S (dynein axonemal heavy chain 3 S homeolog)
- dnali1.S (dynein axonemal light intermediate chain 1 S homeolog)
- drc1.L (dynein regulatory complex subunit 1 L homeolog)
- drc2.S (dynein regulatory complex subunit 2 S homeolog)
- dync2li1.S (dynein, cytoplasmic 2, light intermediate chain 1 S homeolog)
- e2f4.S (E2F transcription factor 4 S homeolog)
- fto.L (FTO alpha-ketoglutarate dependent dioxygenase L homeolog)
- odad3.L (outer dynein arm docking complex subunit 3 L homeolog)
- odad4.L (outer dynein arm docking complex subunit 4 L homeolog)
- pierce1.S (piercer of microtubule wall 1 S homeolog)
- rfx2.L (regulatory factor X2 L homeolog)
- spef1.S (sperm flagellar 1 S homeolog)
- tpx2.L (TPX2, microtubule-associated L homeolog)
- ttc8.L (tetratricopeptide repeat domain 8 L homeolog)
- zmynd10.L (zinc finger MYND-type containing 10 L homeolog)

Identifier: GO:0060271
Synonyms: ciliogenesis; cilium formation; microtubule-based flagellum assembly
Parent terms: is a cilium organization; is a organelle assembly; is a plasma membrane bounded cell projection assembly
Child terms with annotated genes: axoneme assembly (26); intraciliary transport involved in cilium assembly (3); motile cilium assembly (11); ciliary transition zone assembly (1); non-motile cilium assembly (5)
